Organism: Rattus norvegicus
Source: Alliance of Genome Resources disease annotations
Evidence codes: IEA electronic annotation

Associated genes (4):
- Hnrnpab (heterogeneous nuclear ribonucleoprotein A/B): implicated via orthology, IEA based on HRP1 (Sce)
- Hnrnpdl (heterogeneous nuclear ribonucleoprotein D-like): implicated via orthology, IEA based on HNRNPDL (Hsa)
- Msi1 (musashi RNA-binding protein 1): implicated via orthology, IEA based on HRP1 (Sce)
- Msi2 (musashi RNA-binding protein 2): implicated via orthology, IEA based on HRP1 (Sce)

Disease: autosomal dominant limb-girdle muscular dystrophy type 3
An autosomal dominant limb-girdle muscular dystrophy that has material basis in heterozygous mutation in the HNRNPDL gene on chromosome 4q21.
Identifier: DOID:0110306
Synonyms: autosomal dominant limb-girdle muscular dystrophy type 1G; LGMD1G; muscular dystrophy limb-girdle type 1G
Parent terms: is a autosomal dominant limb-girdle muscular dystrophy
